# RNA polymerase II transcription factor activity, sequence-specific transcription regulatory region DNA binding (GO:0001133)

Organism: Danio rerio
Source: FishEnrichr library GO Molecular Function 2018
Set type: genes annotated to a Gene Ontology molecular function

Genes (22):
pparg, rargb, thrab, rarab, rarga, ppardb, vdrb, nr1d4a, nr1d1, nr1h5, nr1d4b, pparab, thraa, nr1d2b, thrb, vdra, nr1h4, pparaa, raraa, nr1i2, pparda, nr1h3
